# Muscular Atrophy, Spinal, Type II

Organism: Homo sapiens
Source: DisGeNET, curated associations
Class: Disease or Syndrome

Associated genes (4):
- SMN1 (survival of motor neuron 1, telomeric): score 0.74; CTD, GENOMICS_ENGLAND, UNIPROT; 9 papers
- SMN2 (survival of motor neuron 2, centromeric): score 0.44; CTD; 0 papers
- DYNC1H1 (dynein cytoplasmic 1 heavy chain 1): score 0.30; CTD; 0 papers
- NAIP (NLR family apoptosis inhibitory protein): score 0.30; ORPHANET; 1 papers

UMLS: C0393538
